Gene set: atrial thrombosis
Species: Mus musculus (genes given as human orthologs)
Database: Harmonizome dataset MPO Gene-Phenotype Associations
Description: formation or presence of a thrombus in the atria of the heart (Mammalian Phenotype Ontology, MP_0001855)
Link: http://www.informatics.jax.org/searches/Phat.cgi?id=MP:0001855
Set type: phenotype
Association: gene-phenotype associations from phenotyping studies of knockout mice
Measurement: association by various assays depending on phenotype

Genes (12):
SERPINC1, SERPINA10, PROZ, E2F3, FOXP3, AHR, TGFB1, TREX1, ACKR3, JUP, SPTA1, MYH6
